# congenital disorder of glycosylation type IIt

Organism: Mus musculus
Source: Alliance of Genome Resources disease annotations
Evidence codes: IEA electronic annotation

A congenital disorder of glycosylation type II that is characterized by global developmental delay, poor overall growth, severely impaired intellectual development with absent language, and behavioral abnormalities and that has material basis in homozygous mutation in the GALNT2 gene on chromosome 1q41.

Associated genes (1):
- Galnt2 (polypeptide N-acetylgalactosaminyltransferase 2): implicated via orthology, IEA based on GALNT2 (Hsa)

Identifier: DOID:0051049
Synonyms: CDG2T; CDG IIt; CDGIIt
Parent terms: is a congenital disorder of glycosylation type II; is a autosomal recessive disease
